Organism: Mus musculus
Source: miEAA, miRTarBase mature

microRNAs (11):
- mmu-miR-297a-5p
- mmu-miR-297c-5p
- mmu-miR-3065-5p
- mmu-miR-1192
- mmu-miR-216b-5p
- mmu-miR-669h-3p
- mmu-miR-3963
- mmu-miR-297b-5p
- mmu-miR-495-3p
- mmu-miR-669k-3p
- mmu-miR-1953

microRNA set: Gm5464
